# GO0030900 forebrain development

Organism: Mus musculus
Source: miEAA, miRWalk GO mature

microRNAs (35):
mmu-miR-20a-5p, mmu-miR-340-5p, mmu-miR-30e-5p, mmu-miR-34b-5p, mmu-miR-16-5p, mmu-let-7b-5p, mmu-miR-184-3p, mmu-miR-425-5p, mmu-miR-292a-3p, mmu-miR-7b-5p, mmu-miR-294-3p, mmu-miR-206-3p, mmu-miR-124-3p, mmu-miR-106b-5p, mmu-miR-223-3p, mmu-miR-149-5p, mmu-miR-181a-5p, mmu-miR-9-5p, mmu-miR-293-3p, mmu-miR-132-3p, mmu-miR-136-5p, mmu-miR-146a-5p, mmu-miR-34a-5p, mmu-miR-290a-3p, mmu-miR-301b-3p,
mmu-miR-17-5p, mmu-miR-291a-3p, mmu-miR-200a-3p, mmu-miR-541-5p, mmu-miR-758-3p, mmu-miR-135a-5p, mmu-miR-295-3p, mmu-miR-15a-5p, mmu-miR-297a-5p, mmu-miR-324-3p
